Organism: Homo sapiens
Source: TFLink, small- and large-scale evidence (part 1 of 4)

Targets (12832):
RTL9, HMG20B, ARRB1, SPIDR, CFAP54, TXNDC9, FCMR, RPL14, PRKAB1, H6PD, PPIB, TIAM2, EPB41L4A, SLC17A6, SLC25A5, RPTOR, SIVA1, PCLAF, SOHLH2, PRTFDC1, HNRNPR, FBXW4, GOT2, DNAJC11, ZBED5,
ZNF420, OPRL1, GTPBP3, RIOK2, S1PR1, AKT1, PLEKHF1, SSR1, FZD5, RAB42, SNX6, SIPA1L1, MAK16, MX2, ARHGAP32, ZDHHC3, ILDR1, TMEM175, ZNF444, RTN4R, KIAA1191, SF3B4, ATP6V1G2-DDX39B, ATP5MC2, ERAL1,
RMND5B, ZNF419, FAM204A, UNC13D, DPH2, BCL2L11, DCT, MUC17, TMEM109, C19orf12, HMX2, NLN, RXYLT1, DNAJA1, NPR1, TCEA1, FANCA, BCL7B, LRPPRC, RAB27A, XKR9, PPM1K, HAGHL, NOPCHAP1, STRBP,
SP110, SLC7A9, CPS1, H2BC17, MUC5AC, OTOA, CTRB2, ZNF622, LAMTOR2, APEH, COQ10B, SLC27A4, COG5, SAMD10, IMMP2L, HTT, DYNLRB2, GPR19, NDUFB8, ACAP1, YTHDF1, DYNC2H1, MTMR9, HARS1, ILKAP,
SDHAF3, INPP5E, ANKS1A, ARHGEF9, GDPD1, ZNF747, PDE6D, MEA1, SOCS5, HDGFL3, ZNF714, MRFAP1L1, TVP23B, SOX7, TRIM33, UBN1, ABTB3, IFT70A, GRID1, IL20, CFAP57, RABEP2, SFR1, MRPS5, C2CD2,
G6PD, PIGZ, DOK2, SLCO4A1, ZNF565, ARMC5, CEACAM21, MRPL36, CRIP1, SGSM1, FBXO5, FCSK, GIN1, CENPW, GCSAM, GPN1, RBX1, C5orf24, PBOV1, PHC2, WTIP, INTS10, ERI2, SLC10A2, CNST,
CTBS, RPF1, TMEM185B, ZNF385A, TK2, MNT, ALDH2, PAQR4, ZNF616, FRMD8, CAT, FDX1, OR52E5, CHGB, TENM4, PLEKHF2, DGKG, ATF5, NXPH4, PPP1R2, GPX7, CLEC3A, BIVM, PKHD1L1, FEN1,
TRMO, STARD13, RPL9, H2AC4, PRRT1B, SCFD1, SYS1-DBNDD2, PIGO, SMIM10L1, COLGALT1, ZNF117, SLC2A2, TEAD3, AVPR1B, GMIP, GDPD5, TMEM141, BZW1, SART3, KRCC1, ZDHHC9, WBP2, WDR36, SMIM5, RASAL2,
AIDA, DNAJC8, TET2, GPR137B, SHQ1, ANAPC10, PELI1, METTL3, SAMD14, MED14, EIF4A3, ECI1, ARHGAP44, CARINH, ABCB9, SFMBT1, CBFA2T3, SAP30L, HSBP1, MIS12, LRRC20, UBXN1, GTF2I, ICE2, SLITRK5,
EPHB1, CLK2, REX1BD, LAMP2, ALKBH7, SPATC1L, ABTB1, LHX9, PCDH12, AP2M1, PSMB6, SUN1, GPS2, PRPF40B, NDUFB1, FAM216B, MLST8, IGLC7, KARS1, NR3C2, SPRTN, SLC10A1, ZNF182, RPS6KB1, CPB1,
EXOSC10, HERPUD1, ZNF785, TRIM37, INSYN2B, SLC25A37, RNF103, SLAIN2, TPI1, PHTF1, WDR37, MXD4, UBE2J2, CYP4F11, NSUN6, CALCB, SMO, NDUFB9, ZFYVE16, CPXM2, SPAG4, SYPL1, CANT1, TNNI2, BTBD2,
INTS14, SIT1, PTMA, BCDIN3D, MSL3, IGLV4-60, P2RY8, ANKRD37, KIF5C, TMEM150A, PREB, RRAGB, BACH1, PPP1R10, GPR174, PCMTD1, DDX5, TBC1D23, TRMT6, HP1BP3, ZNF302, AAMP, TYMS, LRRTM3, GLUL,
TARS2, ARL5A, ESPL1, MICAL2, USP30, AP2A2, MAP4K2, ZC3H13, MAFK, SYCP2, DNAJC5, TAF13, PEG10, CD63, SCCPDH, CD37, LCN10, TTI2, EOLA1, KCNS3, ZBTB5, RAB7B, STK10, PLEKHO1, ARHGEF1,
MAK, UMPS, GNA13, TMF1, GHSR, TNFAIP3, TULP2, SDHAF2, CCDC167, FASTKD2, ZNF66, NHLRC1, ATF7IP, GALNT2, TNIK, RIC8B, ZNF516, TICAM1, RYBP, TYSND1, LGI2, NUDT19, CC2D2B, ZNF264, AAR2,
MOB4, RUSC2, LIN9, ATM, CDC25A, SRD5A2, POMP, RASGRP3, SERINC5, OR10J1, EFEMP2, HNF1B, HOXD12, DIAPH2, NIPSNAP3B, FAM177A1, CDK9, DDX1, DSC1, EEF1G, MRPL17, PSAP, CLCN6, PPP2R3C, ZNF830,
ANKRD52, SASS6, SLC26A2, CEP76, XPO1, RTN4IP1, AHSA1, ZNF513, RTN4, PPP1R26, PIKFYVE, COPS2, MRPL32, ZNF585A, COX8A, ENC1, ZBTB18, CGGBP1, CCDC106, CLSTN3, THTPA, GSPT2, RPRM, CAPN10, STX11,
CTXN1, TSLIG3C, WDR20, CLPX, TNFAIP1, MON1B, JAZF1, SPIRE1, NDUFAF7, GPR63, SGF29, ABHD17B, CHTF8, NDRG1, VPS35L, CGRRF1, SLC16A3, MSANTD3, TOMM20, CTCF, TRBV29-1, LIN37, WDR45B, CA2, ALDOA,
ZFP82, DDX19B, CENPC, ZSWIM9, RIMKLB, NCBP2AS2, PSMD12, DDX23, HYI, TUBGCP5, PRMT2, SRM, MED29, PPFIA3, GALNT9, INO80D, KHDRBS2, ADGRF2P, MATCAP1, CFAP53, UGDH, SGPP1, CENPT, ADAT3, CIB2,
BCAS4, TIA1, PRR14L, CREBZF, IFNAR1, CTNND2, SHROOM1, KBTBD8, TMEM147, TNC, KLHL3, MED10, STX1B, KIAA1143, UQCC5, SLTM, KHNYN, ANG, HPS4, CNOT7, ADI1, ARFGEF1, MROH5, MDS2, GON7,
DOCK11, CUTC, APAF1, IER3, ALG14, PSME3, TYW5, TRHR, DDX59, KBTBD6, ADGRL1, ASDURF, PTAR1, ESF1, LOC402624, PHOSPHO2, GOPC, ZNF26, TKT, PCCA, MYO9A, NINJ1, RFX5, GUCA1A, ZNF646,
MYD88, NEK5, AKAP3, GP1BB, TASOR2, AGFG2, MYOT, CD68, IFI44L, IGBP1, DIXDC1, PTCD2, MRPL58, CCDC171, CNPPD1, ZBTB8B, SSTR2, ADGRG5, SRRM1, RPS19, STAG3, MZB1, C6orf89, CCDC24, CREB3L1,
IKBKE, UBA1, NAA60, NXT2, PSMB10, PRDX3, ZC4H2, NPC1, THADA, OTUD3, NDST4, RNF185, HBEGF, SLC31A2, FRMPD1, FAM20B, PIK3R3, CRADD, AKT3, AKAP13, TRDV2, TOLLIP, ATG9A, NUCKS1, DNAJC27,
IL6ST, PERP, SHBG, FBXO4, ZDHHC23, HIBADH, FNDC1, ARMH3, EDEM1, VPS37A, SMPDL3B, PSENEN, ABCC3, C14orf39, GPATCH11, PSMD3, ZNF292, MIA2, CALU, PBRM1, KIAA0586, PRICKLE3, TRAJ47, GJD4, RAI1,
CAMK1D, OR4D11, IFT80, IREB2, IFIT1, USP33, IFT70B, ACVR2B, MSANTD2, MOSPD3, IVL, XPO5, PON2, VWDE, COPA, SEPSECS, LCMT2, NAA30, AURKAIP1, MYL12A, PLEKHG1, ANKRD13D, GPR21, SLC25A10, ARMCX2,
ZNF655, JRKL, KLF10, FAAP24, GID4, SEC61A2, PDCD2, ZNF28, PCMT1, FRG1, H2AC18, CHRAC1, HSCB, POLR1G, SEPTIN9, INTU, MLKL, FUT7, RAB2A, AMACR, GDAP2, TMEM254, PYCR3, LXN, RPS7,
ARHGAP18, CIMIP2B, HSD3B7, ZNF121, SINHCAF, TLR7, SYTL2, CD46, BRF2, LDHA, SORL1, TRAF1, DNAJA3, CLEC16A, POP7, SAP130, ALOXE3, DMTF1, WDR62, CHD2, RBPJ, MSRA, LRWD1, POGLUT2, EVC,
PDE12, KIF1C, RNF2, CEP290, MTMR2, CCDC9B, MCCC1, MAPKBP1, MRPL24, RSPH3, TAF9, CSNK2A3, ADORA2A, NFIA, ZSCAN20, FRRS1, PUS7, AGAP2, ANKRD12, ZNF557, TMEM134, METTL8, DND1, ZNF397, CCDC82,
FRS3, CENPO, KLK14, SPART, NCOA3, GART, TSEN34, CASP2, NOC2L, CREB1, BLMH, SIRAL2, NCDN, TGFB2, CPLX1, BPNT1, GRB7, HSPA14, TBK1, POGLUT1, RAB11FIP3, ITGB3, HSPA1A, GANAB, ARSA,
DOCK10, ZNF322, MZT1, STXBP5, UQCC1, SMARCA4, CCL4, RPS13, QPCTL, EFCAB7, ZNF507, TLR9, SLC4A4, HDLBP, KIFC3, CDKN2AIP, ZBED8, ASGR1, CD320, NUP155, FADS2, TRAF5, ATAD1, DNM3, U2SURP,
RCCD1, P4HB, RAP2A, DDX3X, MAPKAP1, ZDHHC4, ZNF776, PHF5A, GPR65, PBXIP1, TNFAIP8, XKR8, UBAP2L, MCM6, DUSP22, AGPAT1, ATAT1, NREP, GLOD5, HUNK, IGKV6D-41, PKD1, POLE, UBC, NKTR,
PHLDA3, FAM177B, SAMD9, TTC34, TBC1D20, BORCS7, PTPN22, FNDC3A, RHOT2, ZNF90, TTLL3, FOXJ1, RBCK1, CDK5RAP3, MPHOSPH10, KCTD18, METTL2A, ZNF418, STX4, CEACAM3, PRSS51, SYMPK, ANGPT1, RABEP1, CORO1C,
TFCP2, NEDD8, SCYL3, CFAP251, CHAC2, RAB33B, CD2AP, CEBPG, ZNF800, PIGA, FBXL14, NCOR2, MANBAL, THAP4, AGBL2, MAP1S, PARL, TRNP1, FGD3, POLR3H, SPATA2, NUP98, DZIP1, CPNE8, KANSL1,
TMEM267, LSMEM1, ZFYVE19, TMEM39B, ACTL6B, DENND5A, CENATAC, ZNF773, C2CD4A, MRPS33, SPACA3, KLHL2, JAK1, C1orf174, LCOR, SLC12A2, EIF2B5, FOSL2, OR6K6, ZNF70, DCAF15, SACK1G, ZBTB33, HTRA2, LIN7C,
DHX34, HES7, USP48, RNF157, NUP107, ZSWIM1, SLC25A51, ZNF124, RBM12B, ZFP37, NSMAF, SLC17A7, MTX1, MCL1, G3BP1, MAP4K3, C1QTNF9B, MRPL20, SIGMAR1, NT5C, YTHDC1, CHCT1, C2orf81, SIRT5, DGKA,
TSEN2, ARSB, CCNI2, IFT27, EIF2A, OGG1, PRPSAP2, CHCHD1, SIK2, MCMDC2, GLCE, NLRP5, WDR59, RAMAC, SRGN, TREM1, FRAT2, POLN, JAKMIP1, KCNIP1, ERFL, CXCL13, COG8, PGAM5, AKAP8,
TENT5B, SOX21, LACTB2, SFT2D2, CLASP2, KRTAP19-7, CNIH1, FEZ1, ERAP1, TTC12, MORN4, CAMK2N2, RANGRF, RNF151, TMEM248, ZNF202, VPS18, DTNA, MAGEE1, PPP1R3D, AK2, EHMT2, CHP1, SMG6, IQGAP1,
RAD51AP2, UBR1, H2AC7, ST7, POLR2C, KANSL3, RAB6D, NPC2, KBTBD7, MAP3K4, ARHGAP45, SMUG1, RPGRIP1L, ELP4, PRRC2B, HDDC3, MTG2, FZR1, CHAF1B, ARIH1, USF3, B4GALT2, GFI1, ONECUT2, TRMT44,
ACKR2, DCAF6, TEF, SNX25, CNEP1R1, RAC3, EXOC4, IQCH, COX11, EIF3A, MAPDA, DNA2, IDS, FBXL18, MAU2, SLBP, WAPL, SLC30A1, ABCC11, ARL13B, F3, SMIM13, TRUB2, MBTPS1, FGF19,
DDX60, SUPV3L1, BFSP2, PDZD11, LDHD, DIPK1C, ELL, SRSF4, ZBTB7B, SFXN4, CCDC185, MCOLN3, ENPP7, NME5, IRAK3, RHEB, RNF125, CLN6, B4GALNT1, POLM, RPS19BP1, FUNDC2, TULP3, SLC66A2, C4orf36,
SNX22, TMEM170A, TNIP1, CHST15, ZNF614, TOPORS, HAPSTR1, MTMR10, ZSCAN23, CASP1, TOE1, PPTC7, RAD54L, ELL2, DNAJC30, ZNF532, BEND5, HEMK1, SLC25A45, SSMEM1, FBXL22, CCDC137, ZDBF2, CUX1, ORAI1,
KLHDC4, TMEM256-PLSCR3, SMCHD1, VPS50, EIF4G1, MCPH1, HES6, BET1L, BMP8A, AAMDC, STK3, SMIM30, SH2B3, NBN, USP37, ZNF587B, ALDH4A1, CRACD, MAP9, MAD1L1, SSR2, ALG6, GFRA1, SLC19A1, N4BP2L1,
PIERCE1, OCEL1, ZNF623, VAMP5, FAM53B, STK26, CD44, CYB5R1, CPQ, OBP2B, GALNT14, PIN4, TRAJ32, IGKV3-20, SCO1, C20orf203, ABI1, NFX1, UBE2G2, NANOS1, SMC6, ANKMY2, SENP3, USP54, NAGLU,
TIPE2, KCTD12, IL5RA, EXOC7, LY86, PCBP3, DENND1A, AXIN2, HERC6, SAFB, RABGAP1L, LAPTM5, SCARB1, BCL9, SLC7A7, ATP6V1E1, NKAPD1, R3HDM2, TP73, CNTRL, MRPL30, PTTG1IP, SLC38A8, STK33, GDAP1,
SEMA4D, ZNF107, ZNF784, CACNB4, PPFIA1, HSF5, LTB4R, SPATA24, TMBIM1, SPRR1B, TBCC, LFNG, CFDP1, CHST12, SON, ALKBH8, ARNT, PRIMPOL, DCTN2, IFI6, ACLY, GLCCI1, HIVEP2, YTHDF2, GFOD1,
TPCN2, MMP2, LRFN4, ERBB2, ZNF34, MAPK11, SHC4, ATG2A, ACP3, BEX3, POLR2E, ZCRB1, TIPARP, JMJD1C, ARHGAP31, CFAP97, PEDS1, SASH3, TBCK, EOMES, PRRT2, CBLL1, PIAS4, CENPQ, PRKCG,
SH2D5, MYOF, IGLV2-8, CD81, OGN, CLN5, SF3B6, B3GLCT, TRIM23, CSF2RB, SDK1, UTS2R, ERICH6B, IQCB1, MARCHF4, JMJD4, SPHKAP, RPS6KC1, SLC66A3, MLF2, APOL2, CD58, SSBP4, SLC35B4, MORC2,
C1orf50, SMARCD1, ARPP19, TTLL4, PPIL3, MMUT, ZNF517, ZBTB11, SH3RF3, KRABD4, MMP1, MNX1, FRS2, SULT1A1, SEC22C, GOLT1B, XYLB, BTBD19, RPL18, BOLA1, GOSR2, PPM1G, RNLS, FSTL3, PRSS3,
ABHD3, COA5, ZNF428, DRGX, HMSD, CYTH1, TRDMT1, MMP11, RNF216, PYM1, YPEL2, MFAP5, ITK, C1orf35, MGAT3, C19orf25, MOSMO, PLBD2, THOC1, PLPPR2, RALA, TMEM43, IBTK, ACP6, ZNRF2,
ZNF706, WRN, ZNF395, ACAD8, TLK1, SDR39U1, H1-3, CHD3, CENPM, GPANK1, MRPS25, CRLS1, NR4A1, ERGIC1, COL5A1, RGSL1, NDUFAF4, C19orf18, PNMA8C, VAPA, CHCHD4, ZNF234, TNNT1, AMZ2, B3GNT9,
CD19, EIF3D, HSD17B3, CDK6, DOK1, FBP2, ZNF610, MORN2, GDE1, MGP, QPCT, COL27A1, PIK3IP1, AXIN1, SHISA5, HLA-DPB1, LDHAL6B, PDLIM5, POLDIP2, GAL3ST2, SUPT20H, CCNP, MSX1, CCNJ, RTF1,
TMEM186, BKGD, BAG3, PLP2, PLEC, STEAP2, NR2F6, SH3BP1, MCEE, FOXN3, PNLDC1, RANGAP1, IPCEF1, ZMYND8, SOBP, JMJD7, NRARP, DUS2, ANKHD1-EIF4EBP3, FH, VTI1B, PSMA5, MRPS28, FAM151B, EIF4A1,
SAP25, SIPA1, DNAJB9, SRP9, FCRL2, ESYT2, CRISP2, ZDHHC6, RAB11FIP4, PITPNB, NDUFA8, HSD11B2, RUBCN, GRIFIN, DHRS4, MSLNL, SMPD2, MRPS9, ATP6AP1L, KLHL22, PENK, ANXA5, SREK1, RAP1B, IL17C,
CARD14, ARMH4, VPS37D, PAIP2, NOL11, HINT3, ARL16, USPL1, PADI2, C2CD2L, SPPL2A, CABP4, TNFRSF10A, MAP3K13, PIPOX, UBA52, AGMAT, DEDD, ZNF605, SEC23A, PPP5D1P, DBNL, ZNF425, ARL1, ADGRF3,
ITPKA, RWDD2B, CNN1, RNF19A, PIP4K2C, CLOCK, POFUT3, RICTOR, ENOPH1, RNF8, ARHGEF38, TSPAN33, MUL1, LTBP3, ITGB8, AOX1, POLR3D, CATSPERE, PNKD, CD36, IGKV1D-8, PLCG2, SLC16A1, TAF1A, ZNF446,
WDR18, MAP3K14, CLCC1, SAP30, SET, RSPH14, FBXO36, C1orf232, PCDH9, ANKRD17, HSDL1, SLC35G1, F7, MFSD8, TLR3, MAST1, SLC22A3, TRAV8-2, CRYL1, NSMF, GLIPR2, SLN, FAM156A, IGLJ7, MIER1,
PPP2R2A, ZMYM4, GPAM, COG2, TRIB1, RALBP1, PTPRE, PCDHGA8, RNASEH2A, LONP2, UNK, TP53INP1, IL10RB, APOOL, APOBEC3D, ARHGEF16, RNF186, NOSIP, IRF9, LONRF1, OSR2, MMD, LY9, TMEM74, CELSR3,
UIMC1, TBCE, CLDND2, IGLV3-10, ANXA11, SNAP29, ENTREP3, RNPS1, COL19A1, PPEF1, GFUS, PLS1, CTNNA3, ATXN7L3, HUS1, EEPD1, FYB1, ACD, MED19, TNFSF8, KIF18B, PABPC1L, SLC35F5, ICAM3, MOSPD2,
MRPL54, TXLNB, GRIP1, PCGF1, HYCC2, HEXD, KALRN, TRANK1, MEI1, CAPZA2, TTLL10, POC1B, TXNDC11, SESN3, RDH11, SARAF, PMM1, PRSS36, RAB11FIP2, HORMAD2, COX7A2, TRBJ2-6, GCDH, ZNF547, RALGPS2,
TRAPPC13, TRAF6, CRYBG1, DGKE, TAF15, ZNF354A, KHDRBS1, C5orf63, TMED5, SLAMF8, PRAME, RAD9B, PPP1R16A, TRIM5, SMAD3, ELOC, SNX13, SLC1A5, KLHL29, PMF1, ECD, CNP, HMGN2, ACVR1C, MCU,
GRHL1, DOK3, GAB1, PLOD1, KIAA0513, C1orf216, GGT1, HGSNAT, MGAT2, METTL1, CTAGE1, RDH10, TPRN, PPIE, APOBR, LRBA, CMPK1, EXOSC6, ABCB7, ZNF408, RTRAF, RPEL1, FITM2, ATF7, PTBP1,
AP4E1, DERPC, MRPL3, RMP64, NELFCD, ANKRD6, OR10H5, POLR3F, SDAD1, ADD3, OTUD7B, CACNG3, YTHDC2, LRRN4CL, FFAR1, PTGS2, MLLT1, TLCD1, AMDHD1, ARMC1, FUT8, TIFA, ZSCAN5A, RAB4B, RPL26,
NDUFA5, DLL4, EIF5B, LDB1, ORMDL1, PYCARD, PER3, PICALM, NTAN1, KRT16, FBRSL1, RAVER1, RPS6KA6, LIN7B, IDE, CCN6, ZBTB6, METTL16, POLR2F, NMT1, GCNT3, SKAP1, PELP1, SENP1, LRRC41,
ELF3, KPTN, SLC20A1, SVOPL, PRR4, SLC24A2, DDX50, ABHD10, BANK1, LSM14A, PIGQ, MAP1LC3B2, ZNF514, DLL1, CLCN3, PHLDA1, CRIP3, NEDD1, PEBP4, EMC8, STMP1, BDP1, IFI35, SMC2, CENPS-CORT,
SLF2, SFTPA2, ARL6IP6, UPP1, LCE1B, PYROXD2, ARHGAP15, SH3GLB2, ABHD2, SLC9A7, TNF, TRAK2, NACA, CDS1, DNM2, TEX264, ASPNAT, CPE, LRRIQ1, SETD7, PGLS, ARRDC2, FOXA2, TBL3, CLEC4M,
UBL7, CBX1, TRAJ25, TBC1D2B, NOTUM, ZCCHC7, CHCHD5, OR4E2, CAMK1, URGCP, PPP6C, PI4K2A, CAPRIN1, PDS5A, TMEM177, NEGR1, TESK1, PCNP, ELOVL2, MPPED1, JSRP1, MICU2, CHST14, SELENOK, DDHD1,
SOD1, ZSCAN2, POM121, SPRYD3, POPDC3, SEC14L2, ZNF567, MTFMT, UBTD2, SLC25A32, CHSY1, TMEM101, NUP160, R3HCC1L, SERTAD1, MRPL39, ZNF93, WDR46, HNRNPH3, NBDY, DEXI, SEMA3C, PPP1CB, ZNF831, PNO1,
SLC35E3, SUGT1, PSMD4, PGBD4, AKAP19, LEFTY1, FASTKD4, OASL, HNRNPUL1, SGTA, HOXC10, APBB2, IQANK1, COX17, ZHX1-C8orf76, SELENOF, FAR1, GPHRA, JAG2, BUD31, NME7, TMEM59, ENOX1, UPF1, ADGRF1,
IFT56, OXA1L, SLC25A17, RPL36A, ZBTB20, ERVW-1, TSC2, AK1, CHRM3, NUDT11, EPB41L5, USP31, MAN2C1, PRKN, GTF2H3, SLU7, COX14, CDH15, DCTN1, TAMALIN, NPHP1, POLR2B, ATP23, RNF7, PARP10,
TNNC2, SCPEP1, VSX2, VCL, STX18, RPP14, DAO, SCG3, RPUSD4, NT5M, UNC45A, SLC16A14, CHMP2A, BABAM1, CALCOCO2, CSNK1G1, ACAD10, MDC1, EXD2, DGUOK, NR3C1, ANKRA2, CHDH, ACY1, PSMA4,
CRIP2, SLC38A12, C12orf76, LRIG2, IFIT5, NOP58, ESRRG, GUCA2A, E2F1, MED27, NCR3, GRK1, SMURF1, IRS1, PHKG1, POLR3K, IL3RA, GAREM1, XPO7, CCNG1, CRIPT, INSR, ACTG1, PAOX, GPR3,
LEAP2, UNC79, HIKESHI, CCR9, USP4, APTX, ZNF485, EXTL3, KYAT1, NUB1, ZCCHC8, TRAJ45, IMP4, SLFN5, KRABD2, LZTFL1, GRAMD1C, CACFD1, RWDD1, ZHX1, ABRAXAS2, PALB2, PIK3R4, NR2F2, PCMTD2,
ZDHHC14, ZNF781, ENDOU, PRPF40A, WDR41, C3orf62, NFATC2IP, SPAG1, TOM1L2, MED8, VHL, TXN, TMEM165, MRPS35, RETREG2, OBP2A, PAPOLA, CXorf58, SLC39A3, KLHL26, PEX3, TRPV3, TMEM63B, EIF4G3, NOLC1,
ZNF527, SRP19, CCND3, ZNF250, UFC1, CMAS, C4orf50, MTIF2, B3GALT4, HADHB, HECW2, ZNF561, INPP5K, TAC4, SETMAR, ZBTB3, TJAP1, P2RY11, PRP4K, RPL4, ASPHD2, PSMD2, CORO2A, CEP55, SLC49A4,
RPS8, DZANK1, SHLD3, CDC20B, REELD1, ARID1B, POLRMT, FBXO44, MYNN, MDP1, FOSB, RFTN1, ECHDC1, SPECC1, EMILIN2, SRD5A1, TMEM9B, ME2, RCL1, LBX2, TEDC2, MRPL9, RNF213, CDV3, CIAO1,
GPR171, CCT6B, WHR1, PSMC5, PTPN9, TACR1, ITCH, PAM, NTRK2, C1R, KCMF1, CPT2, CSNK2A2, CCDC71, LRR1, SLC35E4, NPM1, CUL2, ALKBH3, COQ7, BIRC3, EFCAB11, TRAJ44, ABCD3, SMG5,
COPE, LRRK1, SLC35A4, OR2M4, DNAJC17, CPSF7, MFAP3L, SLC45A2, PCNT, TANGO2, ARHGAP26, DDA1, TRNT1, VMAC, POLR1H, CEP95, FUT2, ID2, HSPBAP1, CLEC7A, CYP4F22, VWA3B, EXO1, WNK4, OLFML2A,
UXT, ITPRIP, STYX, TPMT, IK, TOMM6, ZNF844, TMEM169, CXCR5, STK36, COL18A1, PRDM6, KCND2, BIN3, DELE1, JAML, OGFRL1, CFAP184, CHMP5, S100A2, HOMER2, ACOT13, RNF166, DCAF11, MTERF4,
SELPLG, IFITM1, SUSD6, SLC25A44, MTCL2, ERRFI1, SNX16, CCDC142, DSCAM, DKK3, LRRC8E, ZDHHC1, ASNS, ATG5, S1PR2, AIMP2, CLIC4, NDUFA12, TMEM18, MYB, GEMIN2, FAF2, RFFL, TMEM60, YOD1,
RBM44, NAMPT, RPUSD2, GTPBP4, ZPBP2, MYL12B, SF3B1, APP, PRAF2, YDJC, ARMC6, TM2D2, SARS2, PRSS38, ZNF718, GNPDA2, PFDN2, JADE3, TRIP4, CD99L2, PPARGC1B, ANAPC15, TPM2, MARCKSL1, KLRK1,
TTLL13, CALCA, CD48, C1QBP, SLC25A35, BHLHE22, SLC9C1, NCOA5, YKT6, TSLIG3A, PKMYT1, ASTN2, LSM3, SCAF4, SART1, EPC2, SLC25A29, ERF, INO80B-WBP1, TMEM59L, RRAGC, WWP2, ZNF2, HOXA13, BATF2,
KLHDC3, ZNF778, USP7, IL17RB, PDIA3, PMPCB, STX17, JAM3, ARID1A, UBA2, RIDA, RNF126, IRF2BP2, CDK5R2, HSP90AB1, GPALPP1, TRAJ27, INPP5B, PIGBOS1, LMCD1, ADAMTS13, B3GAT3, NRTN, DIAPH3, ALKBH5,
PLCH1, COX7B, GPR27, APEX1, FAM228B, HABP4, TUBA8, ERCC6, QARS1, SFTPD, PLA2G12A, GJA3, SPATA20, PAK1IP1, EIF4EBP1, METTL25B, HKDC1, NFKB2, KLHL21, HMGXB3, THOC7, NR2C2AP, DCDC2, NIF3L1, RGL4,
MMRN2, RABGGTA, PPP3CB, TCF25, TENT2, SWT1, RUVBL2, PPP2R5C, PIM3, SLC25A52, ARID3C, NIPAL1, DNAJB7, KLF6, CEP83, SOAT1, LRFN5, ZNF839, CRTAP, SLC6A4, ISG20, OLFM2, NOXA1, NOL6, TLL2,
ZNF675, FBH1, SQSTM1, AATF, FASTKD3, ATG16L1, TVP23A, NAP1L2, ZFP90, PPAT, SLC2A4RG, RAB19, CYP2R1, TUFT1, ADIRF, USP6NL, JMJD8, NEK9, ADISSP, KATNA1, CCDC83, HEBP1, ALDH1B1, BLZF1, FBXO25,
GAS1, MYO5B, EMC10, OGFOD1, GNG10, ANKRD36C, ZC3H18, ZNF736, ZNF281, BRD10, C12orf60, PREX1, EDC4, MTCP1, TGIF2-RAB5IF, ABCB10, MADCAM1, SORT1, TATDN1, SRC, DNAAF5, TTC8, HDGF, PRPF38B, AMMECR1,
ZNF528, KSR1, TNS3, CCDC157, VPS29, TM7SF3, RNF6, SLC71A2, ITM2A, FAM187A, RASAL1, MTX2, RINT1, TBATA, CYRIB, VPS51, HBP1, CAAP1, TPRKB, NPR3, CEACAM19, VGF, SEMA6C, TLCD3B, OR13G1,
TNFSF15, ZNF518A, GAST, FBXW7, RRP1, SHB, PIK3R2, KPNB1, CRTC2, COA1, CHST2, SLC19A2, ACTG2, ZBTB4, PPIA, PCK2, NMRAL1, MYO18B, KBTBD4, OBI1, CPTP, IMPACT, PHF6, CCNJL, VIPAS39,
RSKR, RAB11B, BCL2, SPOP, TOMM34, RUNX2, CHST9, TUBB, SYT5, MYL6, TRAJ7, LAMP1, KRT80, PIEZO1, BAG5, CCNG2, ACAP2, DYRK2, CUL1, C11orf98, ID3, BRD4, CERT1, SWAP70, DCLRE1C,
PELO, SYNPO2, BUB1B, COIL, GPR107, MYO5A, ZNF669, CXCR6, EPS15L1, TBPL1, OTP, SMG1, NANOS3, SLAIN1, JAG1, TRAF2, GALR2, BIK, DGAT1, XPR1, MASTL, L2HGDH, TM4SF19, NFIL3, IFT20,
PEX11B, SPSB3, PDE4B, ANKAR, N4BP3, DNLZ, STK25, PTPN13, ADAM10, ANKRD33B, NUP50, TBC1D8, ZNF212, AARS2, NCK1, KCNJ3, CNTFR, MCCC2, TMSB15A, ZNF697, CCDC186, OR4D1, UNC5CL, WWC1, RGS20,
NUF2, EGR1, TRNAU1AP, CDK11B, FAM120B, YIPF7, BAZ2A, TP53TG5, FERD3L, SNX15, CNOT4, ZRANB3, PRRC2A, CAMTA1, BICD2, FNTA, PFKFB1, PABIR1, SAMD3, POLG, FOS, VSIG2, ADGRE3, NUDT18, PPM1M,
BAG4, ATP1B3, ADGRG7, CCP110, PRSS2, UQCR10, USP53, RFX8, DLX2, LTBP1, SORBS1, TMEM33, KCNH4, ZNF426, RNF135, SLC4A11, PHF13, QDPR, VAMP2, TUBB2A, GORASP1, SMIM24, SLMAP, THAP9, ARL2,
PNP, NDUFV2, BRD3OS, FGFBP2, YIF1B, RAB26, HLA-DQA1, NAGPA, SPG7, LYRM4, COL20A1, COPZ1, CDC25B, MT1E, ELMOD1, ZNF77, USF1, HSD17B13, PEMT, IQCN, ABCF1, TSPAN19, PPIL4, MRPL18, PRKCA,
ZNF888, DEPDC4, DNAJA2, SRRT, PURG, RAB15, TMED3, TEKTIP1, KPNA5, TMEM102, RASA2, UAP1L1, ASCC2, DIPK1A, ZNF805, SLC25A15, MRPL22, PLAAT5, SMYD5, CA14, ZNF341, FAM53C, DCP1B, COL17A1, NRROS,
RAPGEFL1, TTC3, CACNA1F, LDAH, LEFTY2, INAVA, IFI44, FAM217B, RBBP6, STAP1, CKAP2, PAQR7, DUSP28, HEY2, RBM38, SOST, ACRBP, TFE3, PDCL, UPF2, SRSF6, SEPTIN11, MAN1A1, NAPSA, POP5,
CIMIP5, RSAD1, TMEM129, NUDT13, ADAM15, ODAD3, TMEM181, MIF4GD, APOL1, FAM50B, CWF19L1, DCLRE1B, PPY, KAT7, AGGF1, TRIM52, CLCN5, MSMP, RCN3, RAB9A, CEP295NL, DHRS1, AP1S3, SMAD7, CKS2,
RFC3, DNMT1, MPZL3, PPP2CA, NAA20, PEF1, WDR12, NCSTN, EHMT1, IGF2BP2, CASR, CNOT3, PHC3, ZC3H6, ADIPOR2, C14orf119, CRBN, SPMIP2, GRPEL1, MARCKS, UCKL1, TMC6, UQCRH, KDM4A, COQ10A,
PDXP, PEX7, OSBP, HSD17B4, MRTFB, HOGA1, CHMP4B, RFPL3, SNAPIN, HJV, NPAP1, DDX11, PHYH, ABI2, OGFOD2, MYBL2, FYTTD1, NOTCH1, CATSPERH, TTC39B, ERO1A, PRDM2, GABPB1, TMTC4, CHLSN,
HNRNPUL2-BSCL2, IFIT3, TNFSF14, MS4A14, LGALS1, PRELID3A, ZNF37A, HPS1, WDTC1, RAD54B, ZNF585B, TCP11L1, KIF11, UBE2L6, MBD6, HLA-A, SOHLH1, EEF1AKMT4-ECE2, USP2, SH3GL1, MRPS2, OGFR, RIPK2, CDK5R1, HELB,
MICU1, EMC3, SERPINB13, TRERF1, ZNF195, BPIFB1, RAB29, PGGT1B, RBAK, SLC39A13, FGD4, PPOX, ALDH16A1, SLC9B2, ABHD11, BECN1, NDUFA9, ANTXRL, LRRC4C, RAB24, TEX10, DNAL4, KCTD1, GAB4, ASH2L,
NIPA2, SLFN12, MOS, DCAF17, ZNF320, GTPBP1, ODF4, LCLAT1, LRRCC1, MCM5, CENPU, TARS1, EXOSC2, PRR5L, IMPA2, PPP1R15A, VIP, PEDS1-UBE2V1, PAFAH1B3, DNAJC19, ASMTL, ZBED3, EFCAB13, OIP5, EPHA6,
PBLD, PUS3, NSL1, CCDC183, TIMM8A, TINCR, DNMBP, NEDD8-MDP1, SRRM3, SAXO2, ATF7-NPFF, PLCB3, WDFY2, C21orf91, CD52, ZNF559, HAUS5, STAT5B, TAGAP, LATS2, KIRREL1, NDUFS3, NUSAP1, PSEN2, MYL9,
RHBDD1, CRYBG3, RAB1B, CLDND1, CD69, TEX22, GSDMA, GLIPR1L2, NIM1K, ASB16, GLT6D1, CDIP1, PRAP1, MGAT4A, HTR5A, MYO1G, LHFPL4, SLC25A13, DMXL2, ACSF3, SDF2L1, OAZ1, TRAJ12, CCNL2, DALRD3,
POLE4, SFXN2, GTF3C5, ACADVL, ACIN1, FN1, AGRN, LPAR1, VRK1, NKG7, LYRM7, GMPPB, DRC2, SLIRP-OT1, CCL27, PPAN, ANKDD1B, RPL28, TRAM1, IPO13, PAK1, SFRP2, SIGLEC5, SLC26A1, CCDC110,
TMEM44, NLRC5, RPL36AL, UQCC3, TXLNA, TSTD1, CD79B, GPER1, RDH14, TMEM132A, YPEL4, HSP90B1, UBIAD1, SLC41A2, BRPF1, ARPC3, SRR, ZNF284, CGNL1, WNT7B, EPHB6, PRKCSH, VPS35, PSTPIP2, KRTAP19-2,
NRL, ARL5B, CCND1, FLT3, NADSYN1, GPR148, NWD1, SNRNP40, CSNK1G2, LIPH, TYW1B, BTD, IGLV2-18, FXYD2, CBX3, VIM, GADD45G, MTCH2, EWSR1, C3orf85, KLHL27, KHK, WBP11, APBA3, ZNF777,
LPIN2, ELF4, NPM2, CSPP1, MAFG, C18orf21, FCHO2, NTMT1, C22orf39, C16orf95, EPOR, TEX38, JMJD6, COL1A1, KLC1, RAP1GDS1, FAM8A1, IFITM5, H2BC4, CFAP418, SGPP2, SLC38A4, CARD11, CUEDC2, KRABD5,
GTSF1L, CDT1, ZNF32, SUGP1, TMPRSS12, CANX, PATL2, MYDGF, CPLANE1, MIOX, SMIM20, LRRC45, CLTA, COQ8B, CFAP126, ITGB1BP2, GP9, DMWD, SUSD3, SYNJ1, TRAV8-7, OXNAD1, POLR3A, EXOSC7, PDK3,
METTL13, ERVV-1, ZNF227, DCTPP1, KCNC3, SP3, PCYT1A, PXK, SLIT3, SEMA4A, TINF2, MIA3, MCM10, MICOS13, KATNIP, CCDC91, FAXC, IL40, NELFE, EME1, THRAP3, ITPA, RAD18, GIMAP1-GIMAP5, SKA2,
KIF20B, RHBDF1, GPBAR1, CBR1, FAM234B, CLASRP, ZFAND4, PGAP3, RAD51D, ZNF804A, TARBP2, PUM1, LIPG, NICOL1, SLC39A14, IGF2BP1, TRAPPC6B, POLA2, CLCF1, SRI, ZC3H7A, MMS19, ACCS, ZNF860, PARM1,
NAPRT, EXT1, LOC730098, ZFP30, COMMD10, EXOG, LAMTOR3, CCL15, HIRA, MTRNR2L8, PPARA, EID2, DNAJC4, TSSC4, TBC1D9, CILP, SLC12A8, NXF1, PEX10, ZP3, PTBP2, SLC36A4, ZNF740, TRIM39, TRAJ17,
SYNGAP1, FBXO30, IQCK, LARP7, SPG21, MRPL35, LENG1, CD93, MIS18A, CSAD, ANKRD34A, PLD6, LCE1F, SLC30A7, ZMAT3, SNX12, CENPV, TSTD2, CD101, CYB561D1, FASTKD5, FILIP1, TRIM9, TIMM10B, ODAPH,
ATP6AP1, TMTC2, GAS2L2, SYNRG, SYNGR1, NR1D1, HNRNPDL, SNX27, GRK6, RHOF, BTBD9, CD2BP2, CASD1, ZMAT1, APOE, CRB2, ZNF880, PHIP, CIMAP1B, C3orf70, ERCC6L, APLP2, DDX60L, CCNE1, PECR,
HMG20A, GARIN2, HERC4, RHOBTB3, CCDC150, EIF2D, CCNY, SECISBP2, SLC6A9, TRAPPC1, ATG13, ACOT2, CIAO3, DHX9, ATP10A, ESR2, SNRPB, BLTP3A, MTRF1L, MTF1, BHLHA9, CHPF2, ZNF837, ODF2L, PPM1F,
TCP1, CASK, NEDD9, C6orf118, NDUFAF8, DARS1, TSPO, IBA57, INKA1, STEEP1, MESP1, PRORP, LYRM1, PMS1, ZNF449, DUSP7, AHCYL1, STAT5A, UBE2L3, NVL, MAST2, CEP44, MSANTD4, NARS2, TNPO3,
SREBF2, ACTN3, IFI16, TRAV40, CORO7-PAM16, PLPP1, CAPG, FZD8, BRICD5, CLEC17A, TGIF2, LRRC34, NFS1, GRAP2, KRTAP10-1, ZNF236, NFIC, CIB3, TRAJ46, PARP6, RPE, CLCN7, GTPBP6, ERMARD, PTPN12,
NPTN, RBBP5, ARHGAP22, CHUK, SLC2A9, GEMIN7, ASB2, TAF1C, DLEU1, ZBTB44, GPX4, RFLNB, TET1, PLEKHA1, KLHL9, CCDC88A, ORMDL3, MAN1A2, CSTF2T, GINS1, LRRC14, MT4, TDH, FAM111A, FANCG,
DCAF1, CTDSP2, CARMIL2, DYNLT2, TNKS2, DAP, MMACHC, XRCC4, FBXO16, QTRT1, CLDN14, OTUD1, FUCA1, VPS8, TMEM265, EML6, TEX2, HSP90AA1, CETN3, UEVLD, CALM1, CD27, NAT9, VSIR, ZNF713,
CYTIP, NCOA7, SIN3B, NDUFC2, PDYN, CRTC3, MGAT4B, DTL, C16orf46, FCRL3, DLAT, NME6, PFDN1, RASGRF2, TJP2, PPP2R5B, CRYZ, SLC7A11, VSIG1, DNAJC18, C20orf141, TMED10, RBM6, PROZ, SLC60A1,
AIF1, CDC45, SBNO2, CFL2, FAM184B, SLC22A13, TLN1, ZNF749, ADGRE5, ACSL1, SEPTIN8, OSER1, MGAT5B, DHRS12, LGALSL, MIGA2, MTHFD2, RPL5, TRAJ10, SNX5, ZFPL1, AKT1S1, CCNDBP1, MAGOH, FBXL9P,
KIAA0753, KCNE2, CTNND1, MOGS, CD80, SPMIP6, CSTF2, TRAC, ASB4, ELP2, ORC4, CDK1, PDAP1, TMTC3, DDX54, IL31, CLDN2, HEATR5B, WRAP53, ARL8A, VPS41, PSEN1, PDZK1IP1, GOLGA1, CYP2E1,
PPM1L, TRAJ39, TBP, NSG2, AP1G2, VPS52, EIF4E1B, LAT2, SSH3, FTL, CEP63, CHMP4A, SLC11A1, HSF1, TENT5C, RNPEP, CACYBP, WAS, DCUN1D4, GFPT1, IRAK2, BAZ1A, MRPL14, RIC3, ADGRB3,
EIF2AK1, APOBEC3G, ELOA, COA3, SDE2, IL12RB1, CYC1, FBXO2, MTAP, GATA3, RNF215, DDX4, CCDC61, LSP1, CTTNBP2NL, ZC3H7B, TCL1A, MIEN1, RAD23A, ZNF230, SNRPG, ZNF625-ZNF20, TMEM187, ZBTB7C, HDAC1,
CEBPB, AKAP6, FAM219A, GSS, MADD, SERHL2, MRPL27, ACTRT3, ST3GAL6, SLX9, MCM9, C2CD5, PDE4D, ABCA9, ESPNL, PSMC6, ADH6, CLXN, ANKRD13C, RPP40, TAF1B, MIGA1, H2AC25, MIX23, ZNF766,
USHBP1, FUT4, RPS6, CARMIL1, C1orf53, ZNF875, NMNAT1, CD180, CTSH, AHDC1, HMBS, ARMC8, SRRM2, PLAT, CC2D1A, MMP25, PASK, MOSPD1, BRD7, UBE2Q1, METTL14, APMAP, SP140L, DTNB, CASP10,
HLA-DRB1, IP6K1, PLIN2, C3, RBBP8, SLFN12L, RB1CC1, USP12, PAIP2B, ZNF701, USP36, SPSB2, HADHA, GATB, GTF2H4, CFL1, ALDH5A1, ALG10B, CLIC6, TBC1D14, RPAP1, AGL, GANC, RRM2, SKIC8,
LARP4B, PARP16, BIN2, EVPL, DNAH6, MON1A, SLCO2B1, ZNF772, HROB, ZNF367, ZNF343, MYCBP, YES1, EML3, PWWP3A, TPBG, PER2, ZNF138, CEACAM1, UHRF2, NT5DC3, USP11, SMIM9, TRMU, KCNK7,
RPL36A-HNRNPH2, TMUB2, ITGAX, SEL1L3, ZNHIT2, ACOT12, KCTD11, GDF5, H2AC21, SSBP1, KLHL40, VIRMA, UBA6, HAP1, GLB1L, MRPL50, CNNM2, IGSF23, RTEL1, LRRC42, SFXN3, ULBP2, SMOC1, KIF15, CEACAM7,
TPGS1, LUC7L3, IGLV1-47, FGB, H1-10, B3GALNT2, CTU2, ATP6V1C2, CTBP1, MORN3, SPHK2, CMTM7, REEP6, GNGT2, CMA1, TMEM218, BMP2K, ATP5PO, LETMD1, SEPTIN10, BPGM, PIGH, MRPS21, ZNF717, FMNL1

Transcription factor: POU2F2 (POU class 2 homeobox 2)
